# Plasmacytoid dendritic cell(pDC), Lung, Lung Cancer

Organism: Mus musculus
Source: CellMarker 2.0
Tissue: Lung
Condition: Lung Cancer

Marker genes (4):
- Siglech (sialic acid binding Ig-like lectin H): experiment (PMID 35145525)
- Itgax (integrin alpha X): experiment (PMID 35145525)
- MHCII: experiment (PMID 35145525)
- Ptprc (protein tyrosine phosphatase receptor type C): experiment (PMID 35145525)

Cell Ontology: CL:0000784
Papers: Picturing of the Lung Tumor Cellular Composition by Multispectral Flow Cytometry. Frontiers in immunology 2022 (PMID 35145525)
